Organism: Homo sapiens
Source: DisGeNET, all sources
Class: Neoplastic Process

Score 0.1 to 0.3 (4):
ERBB2, FGFR3, TP53, CD274

Score below 0.1, mostly text-mined (283):
CDKN2A, GSTM1, VEGFA, EGFR, FOXM1, GSTT1, MRE11, BCL2, RUNX3, IL2, MDM2, MMP9, PDCD1, KRT20, AR, ARHGDIB, CCND1, CD44, CDH13, EZH2, GLI2, GSTM2, HMOX1, IFNA2, IL6,
IL15, MDM4, MKI67, ABCB1, PIK3CA, FXYD3, PTGS2, SPINT1, CNTN2, KDM6A, SYN3, ARID1A, SMUG1, HPGDS, TLR7, LIAT1, MIR100, MIR214, H3P10, NAT2, ACTN4, JAG1, AKT1, ALB, ALDH1A3,
XIAP, APOA1, FAS, FASLG, RHOB, ASS1, BCHE, BMP4, CALD1, CAV1, CBR3, CCNB1, CCNE1, CDKN1A, CDKN1B, CDKN3, CEACAM5, CENPF, CGA, CGB3, CISH, COL5A2, COMT, CRK, CSF2,
DAD1, ACE, E2F1, E2F4, EDN1, EGF, EGR1, ERCC2, ESRRA, EFEMP1, FGF3, FOXO3, FLT1, GATA3, GEM, B4GALT1, GLI1, GPX1, GRB2, GSTA1, HGF, HIF1A, HMMR, HOXA9, HOXB2,
HSPA1A, HSPA1B, HSPA2, HSPA4, HTC2, ICAM1, ID1, IFI27, IL5RA, CXCL8, ILK, INSR, ISL1, KDR, KIT, KIF22, KRT19, STMN1, LEPR, LPA, EPCAM, SMAD3, SMAD5, SMAD7, MAP4,
MET, FOXO4, MMP2, MMP12, MSH2, MT-CO2, MUC1, MUC7, NUCLEOLIN, NEDD9, NF2, NOS2, NOS3, NOTCH1, NOTCH2, OGG1, PCDH8, PGR, PIK3CB, PIK3CD, PIK3CG, PITX2, PPARG, PSMD9, PTBP1,
PTEN, PVR, RELA, RREB1, RRM1, S100A8, CXCL5, SFRP1, SLC11A1, SOX2, SPARC, ST14, STAT3, AURKA, SYT1, TALDO1, TBX2, TBX3, TGFB1, TLR3, UMOD, UPK2, VIM, VIP, WNT7B,
XRCC1, YWHAZ, ZNF165, KMT2D, TKTL1, PIR, UNC5C, NR1I2, APLN, NMI, SLC16A4, SLC16A3, AURKB, KLF4, SLIT2, GSTO1, EEF1E1, TP53I3, HS3ST2, DGCR2, NR1H3, STUB1, LAMC3, KAT5, ATG7,
ZNRD2, AGR2, KHDRBS1, DCTN6, STAG2, SEPTIN9, HPSE, GLIPR1, ESM1, PSIP1, PMF1, USP18, PHLPP2, CLASP2, TBC1D9, TRIM29, ARIH1, LRIG1, PCDH17, UBIAD1, OBP2A, FOXP3, TMED7, IPO11, IL17D,
TUG1, CEP55, IMP3, FBXW7, MEG3, EIF5A2, MIB1, GORASP1, DDX31, MRPL41, WNK1, DERL1, LIN28A, NANOG, PDCD1LG2, CD276, TMX1, MAP1LC3B, SH3BGRL3, SESN2, BAGE4, FRMD7, ALKBH8, CGB5, CGB8,
SLC26A8, SLC16A10, GSTO2, SLCO6A1, S100A16, ADM5, SKA1, RSPH9, IL27, H19, TICAM2, GSTK1, MALAT1, IL31, CLMB, MIR141, MIR143, MIR155, MIR200A, MIR205, MIR221, MIR222, MIR26B, MIR29C, MIR34A,
MIR95, LINC00857, EIF2AK4, MIR494, TMED7-TICAM2, MIR762, MTCO2P12, H3P23

Disease: Carcinoma of urinary bladder, invasive
UMLS: C1827293
